Transcription factor: NFAT5 (nuclear factor of activated T cells 5)
Species: Homo sapiens
Database: ChEA3 tissue library, adipose
Content: genes co-expressed with the factor in samples of this tissue

Co-expressed genes (300):
BAZ2B, SMG1, KMT2C, INO80D, MPV17L, CTD-2554C21.2, MDM4, ZNF471, ATF7IP, B4GALNT2, LPP, UTRN, KMT2E, KMT2A, DMD, BLTP1, MYCBP2, SYNE2, SCAF8, CAPS2, WNK1, ZC3H6, NIPBL, NFIA, CFLAR,
CCSER1, NFIB, ZNF280D, NPIPB4, ADAM32, CFAP69, IGFL4, CYP46A1, BRD10, HELZ, CHD9, ZNF292, FBXO15, ZNF611, LYST, THSD7A, MAK, ASH1L, SHPRH, KANSL1, ERVW-1, EFHC1, NSD3, GALR1, ANKRD36B,
DDHD1, TIGD1, AKAP11, MACF1, FCRL5, ZNF264, KCNV1, AGO3, HERC1, PFN1P2, POTEC, RP11-646I6.3, SLFN12L, LHFPL5, DIAPH2, DIP2C-AS1, UBN2, BX004987.1, TUT4, CDC42BPA, RP11-386I23.1, SOX5, AKAP9, MON2, VPS13C,
FGF13, CCDC171, BMPR2, ZNF429, HECTD4, SZT2, RP11-124L9.2, CARINH, FMO5, SON, NOTCH2NLA, ARID1B, NF1, DDX3P1, CRYBG3, ASB4, CCDC30, PHC3, AFF1, ZNF493, TPH2, ZNF814, RP11-15J10.8, ZNF208, PCM1,
RP11-536C10.3, USF3, ANO2, MIDEAS, RP11-749H20.3, EP300, EPPIN, XRN1, WHAMMP3, SPTLC3, TRAPPC3L, BDP1, USP34, EBF1, KALRN, ZBTB37, GOLGA2P5, DGKH, ACSM2A, SMAD2, BOD1L1, MAGI2, NRDE2, SPATA6L, MAML2,
ZNF621, KAT6B, ELK4, RBM33, PCDHB13, KANSL1L, PLEKHA5, GOLGB1, BRWD3, CCDC169, ZNF141, FRYL, GATAD2B, SCAPER, DYNAP, EPC1, PEAK1, TTC34, AP000769.1, SPEN, ABCA6, RP11-9J18.1, AKR1B15, RBM28, ZKSCAN1,
SERPINA10, TECRL, ZSCAN30, JMJD1C, HIPK1, INO80C, MED13L, ARID2, PHF3, ANKRD12, ACOT11, ADGB, RALGAPA2, RSF1, SMARCA2, FBXL2, CFL1P1, CLASP2, OPRM1, RUNX1T1, GCSAML, ZNF347, HDAC4, MBD5, TULP4,
BRAF, BICRAL, ZEB2, TTN, GAB1, TCAF2, CSPG4P12, PZP, N4BP2L2, ALMS1, VPS13D, ALPK1, HIVEP2, SYNE3, SCAF11, CHP2, ADAM20, RBMS3, AL354822.1, RNF213, BPTF, TSPAN19, ABI2, ZNF704, RABGAP1L,
SPDYE16, TAF1, POU2F1, STARD9, RP11-453N18.1, STRN, XRCC2, AC024560.3, POTEI, ANKRD20A19P, RDH16, ZNF708, NHSL2, RP11-274B21.1, RP11-484L7.2, USP31, TJP1, GUCY1A2, ITSN2, SHOC1, MRTFB, NCOR1, SBF2, MTRFR, HSD17B2,
CNOT4, SETD5, ANKRD36, MKLN1, MYLK3, DOCK4, YLPM1, ABCA10, PPP1R12B, ZNF587, CCDC144A, SERBP1P6, ATAD2B, RP11-454F8.2, PRDM2, WDFY2, NOPCHAP1, ZNF91, ABCA9, CREBBP, WDFY3, MKRN5P, KAT6A, ERICH1, GADL1,
ATRX, NBPF19, HIPK2, CYB5R4, TNRC6A, ZNF782, CHD6, QSER1, PGBD2, SNRPGP4, CSMD3, KCNC4, ACSM2B, ZNF675, CH17-472G23.4, RP11-1023L17.1, ZNF670-ZNF695, GLB1L3, CCDC148, PLEKHM3, ZNF431, RPS4XP5, REL, EFCAB13, PRRC2C,
USP9X, KIF1B, RP11-203I2.2, SNX18P3, RIF1, BMS1P1, NBPF14, COBLL1, SLC13A4, RLIMP1, HYCC2, FOXN3, PBX1, HOOK3, TEX35, CDR1, RP11-551L14.4, GPR155, CHMP1B2P, C4BPB, RP1-76C18.1, SMG1P3, CPLANE1, NCOA1, DOP1A
